Organism: Homo sapiens
Source: ChEA3 tissue library, colon
Content: genes co-expressed with the factor in samples of this tissue

Co-expressed genes (299):
ADAM12, OXTR, PDE1C, PAPPA, RP11-81B10.2, SCUBE3, VEGFC, INHBA, PRRX1, DOK5, KCNK2, ITGBL1, FBN1, MAP1B, RAP1BP1, CDH11, ALPK2, FAP, GREM1, FRMD6, LOX, PLPPR4, ADAMTS12, RPS20P20, ALDH1L2,
GLI2, HAS2, FGF2, NID2, FAM180A, F2R, CDH2, LPAR1, MFAP5, DLC1, CMKLR2, ACTC1, VCAN, GMNC, C8orf48, MAP1A, LHFPL6, NTM, ADAMTS2, SPARC, SPOCK1, COL1A2, PTX3, MMP2, RECK,
EBF2, OPCML, CYP1B1, C10orf90, UBE2CP3, INSYN2B, UACA, SGCE, EPHA5, THBS2, GPR176, LTBP2, GPX8, RTN4, CD248, SEPTIN11, ITGB1P1, CCDC80, LAMC1, FSTL1, TMEM200A, GLT8D2, KCND2, SULF1, FBLN5,
CALU, MEOX2, FN1, PSG5, C1orf198, KIAA1549L, STK32B, POSTN, ELL2, PRKD1, CCDC85A, MRAS, HIF1A, ANTXR1, ACAN, HEG1, PCDHGA12, RP11-309L24.6, CLMP, CALHM5, MN1, RP11-762B21.5, NGF, SEC31A, ADAMTS1,
SERPINB2, COL12A1, TRAM2, WI2-1896O14.1, RPS12P5, GABRA5, SEC24D, AK5, BACE1, FAM204CP, CTHRC1, KRT34, SDC2, DAB2, TMEM263, VGLL3, ARSB, TWIST2, DGKI, NAV1, CRYAB, AC006116.27, CLIP3, COPZ2, TPM4,
B3GNT9, KRTAP1-5, GDF6, HSPB2, SGCB, SSTR1, BICC1, CNRIP1, PCDHGA2, FBN2, COL1A1, PRPH2, ARID5B, TUBB3P2, CCN2, COL5A1, PALM2AKAP2, KATNAL1, PABPC4L, PEA15, GARIN3P1, LRRC15, LOXL2, PRR16, PCDHGC5,
TIMP2, RP11-136F16.2, AC008173.1, EHD3, PLPP4, UCHL1, HS3ST3A1, KIRREL1, CKAP4, ANXA5, BNC1, TPM1, IGFBP7, CLIC4, BGN, ANGPT1, GRIA3, ECM1, RGS7, PDCD1LG2, VASN, RPS23P3, RSU1, MOXD1, EVA1A,
PCDHGB4, MRC2, RP11-756G12.1, ALCAM, RP11-100E13.3, RGS4, NR3C1, EXT1, EDA2R, COL5A2, CEP170, RAB3B, ITGA11, RPS17P15, BCAT1, CDR1, TWSG1, PCDHGC4, IKBIP, PXDN, ZNF804A, EHD2, NRP1, XG, DSEL,
FKBP9, STC2, SERPINH1, LOXL3, GPC6, ADGRL2, F2RL2, TMEM119, RP5-1046G13.2, H1-1, LTBP1, NREP, FRMPD4, MSC, MXRA8, KLF7, CDC42EP3, OLFML1, NEK7, LOXL1, RTL8B, LAYN, TCEAL3, RP11-170N16.2, AGGF1P3,
SYNC, CYGB, PCDH18, SLIT2, AC090960.1, EFEMP2, SERPINE2, SGIP1, FGF5, DKK3, LCE2A, FHIP2A, ARHGAP24, RPL7P30, PDGFRB, RTL3, AC008522.1, RTL9, RPL12P20, RP11-365D23.4, MEDAG, ATP10D, PARVA, USP9YP25, RFX8,
CALD1, COL6A3, PTPRM, RAI14, PLS3, COBLL1, HTRA1, ADAMTSL1, EBF3, GPX7, SPDL1, HSPE1P28, RP11-161N3.3, PKD2, CSGALNACT2, CREB3L2, SLFN5, RRAGA, ASAP1, PDGFRA, PCDHGA7, CCDC92, NDUFA5P2, APCDD1L, RP11-359H3.4,
DEGS1, PRAF2, CSF1, FGF1, SPART, PCDHGB7, RTL8C, EID1, H3P38, HMCN1, GLIS1, ITGB1, NEXN, AC009237.2, RBMS1, KRTAP6-2, IGFBP4, LRRC17, RSL24D1P8, CRIM1, ARHGAP20, TRPA1, PCDHGC3, COL8A1

Transcription factor: SNAI2 (snail family transcriptional repressor 2)
